Organism: Mus musculus
Source: Gene Ontology annotations
Aspect: biological process
Evidence codes: IDA direct assay; IEA electronic annotation; IMP mutant phenotype; ISO sequence orthology

Genes annotated directly (5):
- Cdon (cell adhesion associated, oncogene regulated): involved in, IMP (occurs in aorta) PMID:36609601
- Cyp27b1 (cytochrome P450, family 27, subfamily b, polypeptide 1): involved in, IDA PMID:9295274
- Fes (Fes proto-oncogene, tyrosine kinase): involved in, IEA; ISO
- Kdm6a (lysine (K)-specific demethylase 6A): involved in, ISO; IEA
- Pdia3 (protein disulfide isomerase associated 3): involved in, ISO

Genes annotated directly: involved in, IEA (7):
- Phex (phosphate regulating endopeptidase homolog, X-linked)
- Penk (preproenkephalin)
- Cyp24a1 (cytochrome P450, family 24, subfamily a, polypeptide 1)
- Sfrp1 (secreted frizzled-related protein 1)
- Casr (calcium-sensing receptor)
- Gdap1 (ganglioside-induced differentiation-associated-protein 1)
- Vdr (vitamin D (1,25-dihydroxyvitamin D3) receptor)

Further genes annotated to more specific terms (4):
- Ubr5 (ubiquitin protein ligase E3 component n-recognin 5)
- Pim1 (Pim1, proto-oncogene, serine/threonine kinase)
- Ncoa3 (nuclear receptor coactivator 3)
- Gprin3 (GPRIN family member 3)

GO term: cellular response to vitamin D
Any process that results in a change in state or activity of a cell (in terms of movement, secretion, enzyme production, gene expression, etc.) as a result of a vitamin D stimulus.
Identifier: GO:0071305
Synonyms: cellular response to calciferol
Parent terms: is a response to vitamin D; is a cellular response to vitamin; is a cellular response to lipid; is a cellular response to oxygen-containing compound
Child terms with annotated genes: vitamin D receptor signaling pathway (5)
